# gastric cardia adenocarcinoma

Organism: Homo sapiens
Source: Rat Genome Database disease ontology annotations
Evidence codes: IAGP association of genotype and phenotype; IEP expression pattern

Genes annotated directly (2):
- ALB (albumin): disease progression, IEP PMID:15585392
- XRCC1 (X-ray repair cross complementing 1): susceptibility, IAGP PMID:16890595

Identifier: DOID:6271
Synonyms: adenocarcinoma of cardia of stomach; adenocarcinoma of gastric cardia
Parent terms: is a gastric adenocarcinoma; is a gastric cardia carcinoma
